Organism: Caenorhabditis elegans
Source: Gene Ontology annotations
Aspect: biological process
Evidence codes: IMP mutant phenotype

Genes annotated directly (1):
- cyk-3 (Ubiquitin carboxyl-terminal hydrolase cyk-3): involved in, IMP (happens during WBls:0000003) PMID:12006614

Further genes annotated to more specific terms (2):
cyd-1, wrm-1

GO term: regulation of asymmetric protein localization involved in cell fate determination
Any process that modulates the frequency, rate or extent of asymmetric protein localization involved in cell fate determination.
Identifier: GO:1904785
Synonyms: regulation of asymmetric protein localisation involved in cell fate determination; regulation of asymmetric protein localization involved in cell fate commitment; regulation of asymmetric protein localization resulting in cell fate commitment; regulation of cell fate commitment, asymmetric protein localization
Parent terms: is a regulation of protein localization; is a regulation of cell fate determination
Regulates: regulates asymmetric protein localization involved in cell fate determination
Child terms with annotated genes: positive regulation of asymmetric protein localization involved in cell fate determination (2)
